Phenotype: abnormal circadian behavior phase
Species: Mus musculus
Database: Mouse Genome Informatics, Mammalian Phenotype annotations of single-gene genotypes
Description: anomaly in the phase relationship between a temporal synchronizing event (such as light cycle) and a behavioral phase reference point of an animal (such as activity onset)
Identifier: MP:0020473
Synonyms: abnormal circadian behaviour phase
Parent terms: is a abnormal circadian behavior
Child terms with annotated genes: advanced circadian behavior phase (7); delayed circadian behavior phase (12)

Genes whose perturbation gives this phenotype (15):
- Adcyap1 (adenylate cyclase activating polypeptide 1): Adcyap1<tm1Clw>/Adcyap1<tm1Clw> PMID:15217792
- Bmal1 (basic helix-loop-helix ARNT like 1): Bmal1<tm1Bra>/Bmal1<tm1Bra> PMID:11163178
- Clock (clock circadian regulator): Clock<m1Jt>/Clock<+> PMID:15845877; Clock<m1Jt>/Clock<m1Jt> PMID:15845877; Clock<tm1.1Rep>/Clock<tm1.1Rep> PMID:16675400; 2 more
- Creb1 (cAMP responsive element binding protein 1): Creb1<tm4Gsc>/Creb1<tm4Gsc> PMID:11970866
- Id2 (inhibitor of DNA binding 2): Id2<tm1Mais>/Id2<tm1Mais> PMID:19217292
- Mc4r (melanocortin 4 receptor): Mc4r<tm1Dhu>/Mc4r<tm1Dhu> PMID:15596147
- Ncam1 (neural cell adhesion molecule 1): Ncam1<tm1Cgn>/Ncam1<tm1Cgn> PMID:11399310
- Opn4 (opsin 4 (melanopsin)): Opn4<tm1Ruby>/Opn4<tm1Ruby> PMID:12481140; Opn4<tm4(DTA)Saha>/Opn4<tm4(DTA)Saha> PMID:18432195; Opn4<tm1Skay>/Opn4<tm1Skay> PMID:12481141
- Per1 (period circadian clock 1): Per1<tm1Saco>/Per1<tm1Saco> PMID:15888647; Per1<tm1Saco>/Per1<+> PMID:15888647
- Phlpp1 (PH domain and leucine rich repeat protein phosphatase 1): Phlpp1<tm1.1Saco>/Phlpp1<tm1.1Saco> PMID:20080691
- Play1: Play1/Play1<+>
- Play42: Play42/Play42<+>
- Prokr2 (prokineticin receptor 2): Prokr2<tm1Brd>/Prokr2<tm1Brd> PMID:17202262
- Vip (vasoactive intestinal polypeptide): Vip<tm1Clw>/Vip<tm1Clw> PMID:12855416; Vip<tm1Clw>/Vip<+> PMID:12855416
- Zfhx3 (zinc finger homeobox 3): Zfhx3<Sci>/Zfhx3<+> PMID:15248865

Further genes annotated to more specific terms (15):
Adcyap1r1, Bhlhe40, Bhlhe41, Crx, Fbxl3, Naglu, Ngb, Nr1d1, Per2, Play36, Play46, Rasd1, Sfl, Syt10, Usp2
